Aprepitant
Homo sapiens, Harmonizome dataset HMDB Metabolites of Enzymes

Link: http://www.hmdb.ca/metabolites/HMDB14811
Set type: metabolite
Association: protein-metabolite associations by manual literature curation
Measurement: association by literature curation

Genes (7):
- CYP2C19 (cytochrome P450 family 2 subfamily C member 19)
- CYP1A2 (cytochrome P450 family 1 subfamily A member 2)
- TACR1 (tachykinin receptor 1)
- CYP2C9 (cytochrome P450 family 2 subfamily C member 9)
- CYP3A4 (cytochrome P450 family 3 subfamily A member 4)
- CYP3A5 (cytochrome P450 family 3 subfamily A member 5)
- CYP3A7 (cytochrome P450 family 3 subfamily A member 7)
